Organism: Saccharomyces cerevisiae S288C
Source: Gene Ontology annotations
Aspect: cellular component
Evidence codes: IBA biological aspect of ancestor; IDA direct assay; IPI physical interaction

Genes annotated directly (6):
- NPL6 (Npl6p): part of, IBA
- SIR1 (Sir1p): part of, IDA PMID:8622770
- SIR2 (NAD-dependent histone deacetylase SIR2): is active in, IDA PMID:9122169 | part of, IPI PMID:15282295; IDA PMID:9122169
- SIR3 (chromatin-silencing protein SIR3): is active in, IDA PMID:9122169 | part of, IPI PMID:15282295; IDA PMID:9122169
- SIR4 (chromatin-silencing protein SIR4): part of, IPI PMID:15282295; IDA PMID:9122169
- SWP82 (Swp82p): part of, IBA

Further genes annotated to more specific terms (3):
- CDC14 (phosphoprotein phosphatase CDC14)
- NET1 (Net1p)
- RRP8 (25S rRNA (adenine645-N1)-methyltransferase)

GO term: chromatin silencing complex
Any protein complex that mediates changes in chromatin structure that result in transcriptional silencing.
Identifier: GO:0005677
Parent terms: is a nuclear protein-containing complex
Child terms with annotated genes: RENT complex (3); eNoSc complex (1)
